MP_PANCREATIC_ISLET_HYPERPLASIA
Mus musculus, MSigDB 2026.2.Mm, Mammalian Phenotype Ontology

increase in the number of normal cells in normal arrangement in the pancreatic islets, typically resulting in increased size

Exact source: MP:0005491

Members (33):
Pdpk1, Rims2, Ehd4, Pik3cb, Lipe, Sox9, Pgr, Pax2, Thbs1, Brd2, Gdf11, Tnk1, Lep, Sh2b1, Aldh1b1, Lztfl1, Alms1, Slc2a4, Cpe, Anxa7, Top3b, Invs, Atxn2, Pparg, Men1,
Pik3r1, Lepr, Pcsk2, Wdr13, Scg5, Gcgr, Rapgef3, Ccdc80
